Cell type: Langerin-positive dendritic cell, Epidermis
Species: Homo sapiens
Database: CellMarker 2.0
Papers: scRNA-seq of human vitiligo reveals complex networks of subclinical immune activation and a role for CCR5 in T reg function. Science translational medicine 2021 (PMID 34516831)
Tissue: Epidermis
Condition: normal

Marker genes (2):
- CD1A (CD1a molecule): experiment (PMID 34516831)
- CD207 (CD207 molecule): experiment (PMID 34516831)
